# protein-FAD linkage

Organism: Danio rerio
Source: Gene Ontology annotations
Aspect: biological process
Evidence codes: ISS sequence or structural similarity

The formation of a linkage between a protein amino acid and flavin-adenine dinucleotide (FAD).

Genes annotated directly (1):
- sdhaf2 (succinate dehydrogenase complex assembly factor 2): involved in, ISS

Identifier: GO:0018293
Parent terms: is a protein modification process
